Organism: Homo sapiens
Source: miEAA, miRPathDB Reactome mature

microRNAs (38):
- hsa-miR-100-5p
- hsa-miR-1180-3p
- hsa-miR-1276
- hsa-miR-1287-5p
- hsa-miR-1293
- hsa-miR-138-5p
- hsa-miR-146a-3p
- hsa-miR-186-5p
- hsa-miR-200a-3p
- hsa-miR-296-3p
- hsa-miR-320b
- hsa-miR-324-5p
- hsa-miR-331-3p
- hsa-miR-34a-5p
- hsa-miR-363-5p
- hsa-miR-3940-5p
- hsa-miR-423-3p
- hsa-miR-4483
- hsa-miR-4507
- hsa-miR-4766-5p
- hsa-miR-5004-3p
- hsa-miR-5693
- hsa-miR-615-3p
- hsa-miR-629-5p
- hsa-miR-652-3p
- hsa-miR-653-5p
- hsa-miR-671-5p
- hsa-miR-6716-5p
- hsa-miR-6745
- hsa-miR-6748-5p
- hsa-miR-6756-5p
- hsa-miR-6766-5p
- hsa-miR-6802-5p
- hsa-miR-6822-3p
- hsa-miR-6839-3p
- hsa-miR-760
- hsa-miR-8057
- hsa-miR-92a-3p

microRNA set: RUNX1 regulates transcription of genes involved in differentiation of HSCs
